Memory T cell, Cerebrospinal fluid
Homo sapiens, CellMarker 2.0

Cell Ontology: CL:0000813
Papers: Mass Cytometry of CSF Identifies an MS-Associated B-cell Population. Neurology(R) neuroimmunology & neuroinflammation 2021 (PMID 33589541)
Tissue: Cerebrospinal fluid
Condition: normal

Marker genes (6):
- CD27 (CD27 molecule): experiment (PMID 33589541)
- CD3: experiment (PMID 33589541)
- CD4 (CD4 molecule): experiment (PMID 33589541)
- CD45RO: experiment (PMID 33589541)
- CXCR3 (C-X-C motif chemokine receptor 3): experiment (PMID 33589541)
- IL2RA (interleukin 2 receptor subunit alpha): reported as CD25; experiment (PMID 33589541)
